# Phf8 (PHD finger protein 8)

Organism: Mus musculus
Source: TransmiR v3, ChIP-seq

Level 1: binding at a predicted promoter (85):
- mmu-mir-695
- mmu-mir-7240
- mmu-mir-1231
- mmu-mir-7671
- mmu-mir-1271
- mmu-mir-1905
- mmu-mir-101c
- mmu-mir-6922
- mmu-mir-3083b
- mmu-mir-7012
- mmu-mir-8120
- mmu-mir-3102
- mmu-mir-12191
- mmu-mir-107
- mmu-mir-342
- mmu-mir-7022
- mmu-mir-5100
- mmu-mir-718
- mmu-mir-138-2
- mmu-mir-5620
- mmu-mir-12186
- mmu-mir-5104b
- mmu-mir-8091
- mmu-mir-219a-1
- mmu-mir-92b
- mmu-mir-12188
- mmu-mir-5615-1
- mmu-mir-5627
- mmu-mir-7091
- mmu-mir-1901
- mmu-mir-12187
- mmu-mir-6921
- mmu-mir-497b
- mmu-mir-5615-2
- mmu-mir-12206
- mmu-mir-6236
- mmu-mir-7040
- mmu-mir-8111
- mmu-mir-7658
- mmu-mir-8109
- mmu-mir-146b
- mmu-mir-12192
- mmu-mir-688
- mmu-mir-7004
- mmu-mir-6769b
- mmu-mir-879
- mmu-mir-7088
- mmu-mir-203b
- mmu-mir-701
- mmu-mir-484
- mmu-mir-8105
- mmu-mir-12197
- mmu-mir-5119
- mmu-mir-1956
- mmu-mir-5136
- mmu-mir-3079
- mmu-mir-1945
- mmu-mir-212
- mmu-mir-1946b
- mmu-mir-132
- mmu-mir-3473c
- mmu-mir-12194
- mmu-mir-12201
- mmu-mir-12202
- mmu-mir-6929
- mmu-mir-12185
- mmu-mir-7023
- mmu-mir-12180
- mmu-mir-7011
- mmu-mir-3086
- mmu-mir-1970c
- mmu-mir-7085
- mmu-mir-5135
- mmu-mir-707
- mmu-mir-6995
- mmu-mir-12203
- mmu-mir-1970b
- mmu-mir-187
- mmu-mir-9718
- mmu-mir-8114
- mmu-mir-26a-1
- mmu-mir-762
- mmu-mir-713
- mmu-mir-1932
- mmu-mir-12193

Level 2: binding at a promoter supported by high-throughput data (459):
mmu-let-7a-1, mmu-let-7d, mmu-let-7e, mmu-let-7f-1, mmu-let-7f-2, mmu-let-7g, mmu-let-7i, mmu-mir-101a, mmu-mir-101b, mmu-mir-103-1, mmu-mir-103-2, mmu-mir-106b, mmu-mir-1190, mmu-mir-1191a, mmu-mir-1191b, mmu-mir-1192, mmu-mir-1198, mmu-mir-1249, mmu-mir-125a, mmu-mir-128-1, mmu-mir-1291, mmu-mir-1306, mmu-mir-130a, mmu-mir-140, mmu-mir-141,
mmu-mir-148a, mmu-mir-148b, mmu-mir-151, mmu-mir-152, mmu-mir-155, mmu-mir-15a, mmu-mir-15b, mmu-mir-16-1, mmu-mir-16-2, mmu-mir-17, mmu-mir-181a-1, mmu-mir-181b-1, mmu-mir-182, mmu-mir-183, mmu-mir-1839, mmu-mir-1843a, mmu-mir-1843b, mmu-mir-185, mmu-mir-186, mmu-mir-188, mmu-mir-1892, mmu-mir-1893, mmu-mir-1894, mmu-mir-1898, mmu-mir-18a,
mmu-mir-1902, mmu-mir-1907, mmu-mir-191, mmu-mir-1927, mmu-mir-1929, mmu-mir-1930, mmu-mir-1931, mmu-mir-1933, mmu-mir-1934, mmu-mir-1936, mmu-mir-1938, mmu-mir-193a, mmu-mir-193b, mmu-mir-1942, mmu-mir-1943, mmu-mir-1947, mmu-mir-1948, mmu-mir-1949, mmu-mir-1950, mmu-mir-1951, mmu-mir-1955, mmu-mir-1957a, mmu-mir-1958, mmu-mir-1960, mmu-mir-1964,
mmu-mir-1966, mmu-mir-1967, mmu-mir-1968, mmu-mir-1981, mmu-mir-1982, mmu-mir-19a, mmu-mir-19b-1, mmu-mir-1b, mmu-mir-200a, mmu-mir-200b, mmu-mir-200c, mmu-mir-203, mmu-mir-207, mmu-mir-20a, mmu-mir-2139, mmu-mir-219b, mmu-mir-219c, mmu-mir-21a, mmu-mir-22, mmu-mir-23a, mmu-mir-23b, mmu-mir-24-1, mmu-mir-24-2, mmu-mir-25, mmu-mir-26a-2,
mmu-mir-26b, mmu-mir-27a, mmu-mir-27b, mmu-mir-2861, mmu-mir-28a, mmu-mir-29b-2, mmu-mir-29c, mmu-mir-301a, mmu-mir-3057, mmu-mir-3058, mmu-mir-3060, mmu-mir-3061, mmu-mir-3062, mmu-mir-3064, mmu-mir-3066, mmu-mir-3068, mmu-mir-3069, mmu-mir-3075, mmu-mir-3076, mmu-mir-3077, mmu-mir-3081, mmu-mir-3082, mmu-mir-3084-1, mmu-mir-3084-2, mmu-mir-3087,
mmu-mir-3091, mmu-mir-3092, mmu-mir-3094, mmu-mir-3095, mmu-mir-3097, mmu-mir-3098, mmu-mir-30a, mmu-mir-30c-1, mmu-mir-30c-2, mmu-mir-30d, mmu-mir-30e, mmu-mir-31, mmu-mir-3101, mmu-mir-3103, mmu-mir-3108, mmu-mir-3109, mmu-mir-3112, mmu-mir-3113, mmu-mir-32, mmu-mir-320, mmu-mir-324, mmu-mir-326, mmu-mir-33, mmu-mir-330, mmu-mir-331,
mmu-mir-339, mmu-mir-340, mmu-mir-343, mmu-mir-345, mmu-mir-3473a, mmu-mir-3473d, mmu-mir-3473e, mmu-mir-3473g, mmu-mir-3474, mmu-mir-34b, mmu-mir-34c, mmu-mir-350, mmu-mir-3535, mmu-mir-3569, mmu-mir-3572, mmu-mir-361, mmu-mir-3618, mmu-mir-362, mmu-mir-365-1, mmu-mir-375, mmu-mir-3960, mmu-mir-3971, mmu-mir-423, mmu-mir-425, mmu-mir-429,
mmu-mir-491, mmu-mir-500, mmu-mir-501, mmu-mir-5046, mmu-mir-505, mmu-mir-5098, mmu-mir-5101, mmu-mir-5106, mmu-mir-5113, mmu-mir-5114, mmu-mir-5116, mmu-mir-5121, mmu-mir-5122, mmu-mir-5123, mmu-mir-5125, mmu-mir-5128, mmu-mir-5130, mmu-mir-5131, mmu-mir-5132, mmu-mir-5133, mmu-mir-5134, mmu-mir-532, mmu-mir-546, mmu-mir-5616, mmu-mir-5618,
mmu-mir-5619, mmu-mir-5621, mmu-mir-5623, mmu-mir-5624, mmu-mir-5625, mmu-mir-5709, mmu-mir-5710, mmu-mir-574, mmu-mir-598, mmu-mir-6345, mmu-mir-6353, mmu-mir-6371, mmu-mir-6374, mmu-mir-6391, mmu-mir-6399, mmu-mir-6400, mmu-mir-6403, mmu-mir-6407, mmu-mir-6418, mmu-mir-6516, mmu-mir-652, mmu-mir-6539, mmu-mir-6541, mmu-mir-664, mmu-mir-671,
mmu-mir-677, mmu-mir-678, mmu-mir-686, mmu-mir-687, mmu-mir-6896, mmu-mir-6897, mmu-mir-6898, mmu-mir-6899, mmu-mir-6900, mmu-mir-6901, mmu-mir-6902, mmu-mir-6904, mmu-mir-6905, mmu-mir-6907, mmu-mir-6908, mmu-mir-6909, mmu-mir-6910, mmu-mir-6911, mmu-mir-6912, mmu-mir-6913, mmu-mir-6914, mmu-mir-6915, mmu-mir-6916, mmu-mir-6917, mmu-mir-6918,
mmu-mir-6919, mmu-mir-692-1, mmu-mir-6920, mmu-mir-6925, mmu-mir-6926, mmu-mir-6927, mmu-mir-6928, mmu-mir-693, mmu-mir-6930, mmu-mir-6931, mmu-mir-6932, mmu-mir-6933, mmu-mir-6934, mmu-mir-6935, mmu-mir-6936, mmu-mir-6937, mmu-mir-6938, mmu-mir-6939, mmu-mir-694, mmu-mir-6940, mmu-mir-6942, mmu-mir-6943, mmu-mir-6945, mmu-mir-6946, mmu-mir-6947,
mmu-mir-6948, mmu-mir-6951, mmu-mir-6952, mmu-mir-6953, mmu-mir-6954, mmu-mir-6955, mmu-mir-6956, mmu-mir-6958, mmu-mir-6959, mmu-mir-6960, mmu-mir-6962, mmu-mir-6963, mmu-mir-6964, mmu-mir-6965, mmu-mir-6966, mmu-mir-6967-1, mmu-mir-6967-2, mmu-mir-6968, mmu-mir-697, mmu-mir-6970, mmu-mir-6971, mmu-mir-6975, mmu-mir-6976, mmu-mir-6977, mmu-mir-6979,
mmu-mir-698, mmu-mir-6984, mmu-mir-6985, mmu-mir-6986, mmu-mir-6987, mmu-mir-6988, mmu-mir-6989, mmu-mir-6990, mmu-mir-6991, mmu-mir-6992, mmu-mir-6993, mmu-mir-6994, mmu-mir-6996, mmu-mir-6997, mmu-mir-6998, mmu-mir-6999, mmu-mir-700, mmu-mir-7000, mmu-mir-7001, mmu-mir-7002, mmu-mir-7005, mmu-mir-7006, mmu-mir-7008, mmu-mir-7009, mmu-mir-7013,
mmu-mir-7015, mmu-mir-7016, mmu-mir-7017, mmu-mir-7018, mmu-mir-7019, mmu-mir-702, mmu-mir-7020, mmu-mir-7021, mmu-mir-7024, mmu-mir-7026, mmu-mir-7027, mmu-mir-7028, mmu-mir-7029, mmu-mir-7030, mmu-mir-7031, mmu-mir-7032, mmu-mir-7033, mmu-mir-7034, mmu-mir-7036a, mmu-mir-7036b, mmu-mir-7037, mmu-mir-7038, mmu-mir-7039, mmu-mir-704, mmu-mir-7041,
mmu-mir-7042, mmu-mir-7045, mmu-mir-7046, mmu-mir-7048, mmu-mir-7049, mmu-mir-705, mmu-mir-7051, mmu-mir-7052, mmu-mir-7053, mmu-mir-7054, mmu-mir-7057, mmu-mir-7059, mmu-mir-706, mmu-mir-7060, mmu-mir-7061, mmu-mir-7063, mmu-mir-7064, mmu-mir-7065, mmu-mir-7067, mmu-mir-7068, mmu-mir-7069, mmu-mir-7070, mmu-mir-7071, mmu-mir-7073, mmu-mir-7074,
mmu-mir-7075, mmu-mir-7077, mmu-mir-7078, mmu-mir-7079, mmu-mir-7081, mmu-mir-7082, mmu-mir-7083, mmu-mir-7084, mmu-mir-7087, mmu-mir-7089, mmu-mir-709, mmu-mir-7090, mmu-mir-7092, mmu-mir-7093, mmu-mir-7115, mmu-mir-7116, mmu-mir-7117, mmu-mir-7118, mmu-mir-7119, mmu-mir-719, mmu-mir-721, mmu-mir-7212, mmu-mir-7219, mmu-mir-7225, mmu-mir-7226,
mmu-mir-7227, mmu-mir-7231, mmu-mir-7236, mmu-mir-7237, mmu-mir-7238, mmu-mir-744, mmu-mir-7578, mmu-mir-760, mmu-mir-761, mmu-mir-7646, mmu-mir-7647, mmu-mir-7648, mmu-mir-7650, mmu-mir-7651, mmu-mir-7652, mmu-mir-7654, mmu-mir-7655, mmu-mir-7657, mmu-mir-7659, mmu-mir-7661, mmu-mir-7662, mmu-mir-7663, mmu-mir-7664, mmu-mir-7665, mmu-mir-7666,
mmu-mir-7667, mmu-mir-7668, mmu-mir-7669, mmu-mir-7670, mmu-mir-7672, mmu-mir-7673, mmu-mir-7674, mmu-mir-7675, mmu-mir-7677, mmu-mir-7679, mmu-mir-7682, mmu-mir-7a-1, mmu-mir-8092, mmu-mir-8093, mmu-mir-8094, mmu-mir-8097, mmu-mir-8098, mmu-mir-8100, mmu-mir-8101, mmu-mir-8102, mmu-mir-8104, mmu-mir-8106, mmu-mir-8107, mmu-mir-8108, mmu-mir-8112,
mmu-mir-8118, mmu-mir-872, mmu-mir-877, mmu-mir-92a-1, mmu-mir-93, mmu-mir-96, mmu-mir-9769, mmu-mir-98, mmu-mir-99b
